N-terminal peptidyl-glutamine acetylation
Danio rerio, Gene Ontology annotations

The acetylation of a glutamine residue in protein to form the N5-methyl-L-glutamine derivative. The occurrence of this modification has not been confirmed. Its annotation in sequence databases is either due to the misidentification of 2-pyrrolidone-5-carboxylic acid, or to inappropriate homolog comparisons when proteolytic modification is more probable.

Identifier: GO:0017192
Parent terms: is a N-terminal protein amino acid acetylation
Aspect: biological process
Evidence codes: ISS sequence or structural similarity

Genes annotated directly (1):
- naa20 (N-alpha-acetyltransferase 20, NatB catalytic subunit): involved in, ISS
